Organism: Homo sapiens
Source: miEAA, miRPathDB Reactome mature

microRNAs (1):
hsa-miR-34a-5p

microRNA set: Nef Mediated CD8 Down-regulation
